# Vascular Endothelial Cell Activation by Cytokines

Organism: Homo sapiens
Source: Enrichr library Elsevier Pathway Collection
Set type: genes taking part in a curated pathway
Resource: http://www.transgene.ru/disease-pathways/

Genes (66):
- AKT1 (AKT serine/threonine kinase 1)
- ANXA1 (annexin A1)
- BDKRB1 (bradykinin receptor B1)
- CCL2 (C-C motif chemokine ligand 2)
- CCR2 (C-C motif chemokine receptor 2)
- CD40 (CD40 molecule)
- CD40LG (CD40 ligand)
- CREB1 (cAMP responsive element binding protein 1)
- CRP (C-reactive protein)
- EGR1 (early growth response 1)
- FCGR1A (Fc gamma receptor Ia)
- FCGR2A (Fc gamma receptor IIa)
- FCGR2B (Fc gamma receptor IIb)
- GNA14 (G protein subunit alpha 14)
- GNA15 (G protein subunit alpha 15)
- ICAM1 (intercellular adhesion molecule 1)
- IL1B (interleukin 1 beta)
- IL1R1 (interleukin 1 receptor type 1)
- IL1RAP (interleukin 1 receptor accessory protein)
- IL6 (interleukin 6)
- IL6R (interleukin 6 receptor)
- IL6ST (interleukin 6 cytokine family signal transducer)
- IRAK1 (interleukin 1 receptor associated kinase 1)
- IRAK4 (interleukin 1 receptor associated kinase 4)
- ITPR1 (inositol 1,4,5-trisphosphate receptor type 1)
- JAK1 (Janus kinase 1)
- JAK2 (Janus kinase 2)
- MAP2K3 (mitogen-activated protein kinase kinase 3)
- MAP2K4 (mitogen-activated protein kinase kinase 4)
- MAP2K6 (mitogen-activated protein kinase kinase 6)
- MAP3K1 (mitogen-activated protein kinase kinase kinase 1)
- MAP3K14 (mitogen-activated protein kinase kinase kinase 14)
- MAP3K5 (mitogen-activated protein kinase kinase kinase 5)
- MAP3K7 (mitogen-activated protein kinase kinase kinase 7)
- MAPK10 (mitogen-activated protein kinase 10)
- MAPK14 (mitogen-activated protein kinase 14)
- MAPK8 (mitogen-activated protein kinase 8)
- MYD88 (MYD88 innate immune signal transduction adaptor)
- NFKBIA (NFKB inhibitor alpha)
- PDPK1 (3-phosphoinositide dependent protein kinase 1)
- PLCB3 (phospholipase C beta 3)
- PROC (protein C, inactivator of coagulation factors Va and VIIIa)
- PROCR (protein C receptor)
- PROS1 (protein S)
- PTGES (prostaglandin E synthase)
- PTGES2 (prostaglandin E synthase 2)
- PTGIS (prostaglandin I2 synthase)
- RAC1 (Rac family small GTPase 1)
- SELE (selectin E)
- SELP (selectin P)
- SP1 (Sp1 transcription factor)
- STAT1 (signal transducer and activator of transcription 1)
- STAT3 (signal transducer and activator of transcription 3)
- SYK (spleen associated tyrosine kinase)
- TFPI (tissue factor pathway inhibitor)
- THBD (thrombomodulin)
- TNF (tumor necrosis factor)
- TNFRSF1A (TNF receptor superfamily member 1A)
- TNFRSF1B (TNF receptor superfamily member 1B)
- TRADD (TNFRSF1A associated via death domain)
- TRAF2 (TNF receptor associated factor 2)
- TRAF6 (TNF receptor associated factor 6)
- TYK2 (tyrosine kinase 2)
- VCAM1 (vascular cell adhesion molecule 1)
- XYLT1 (xylosyltransferase 1)
- YBX1 (Y-box binding protein 1)
